Disease: X-linked severe combined immunodeficiency
Species: Xenopus tropicalis
Database: Alliance of Genome Resources disease annotations
Description: A severe combined immunodeficiency that is a X-linked SCID that has material basis in mutations in genes encoding common gamma chain proteins shared by the interleukin (IL-2,4,7,9,16 and21) receptors resulting in a non-functional gamma chain, defective interleukin signalling, minimal or ascent T- and NK cells and non-functional B-cells.
Identifier: DOID:0060013
Synonyms: gamma chain deficiency; IMD4; Immunodeficiency 4; SCIDX; SCID-X1; SCIDX1
Parent terms: is a X-linked recessive disease; is a severe combined immunodeficiency
Evidence codes: IEA electronic annotation

Associated genes (1):
- il2rg (interleukin 2 receptor subunit gamma): implicated via orthology, IEA based on IL2RG (Hsa), Il2rg (Mmu), Il2rg (Rno)
